microRNA set: positive regulation of insulin secretion involved in cellular response to glucose stimulus (GO:0035774)
Species: Mus musculus
Database: miEAA, GO Annotations indirect mature

microRNAs (96):
- mmu-let-7b-5p
- mmu-miR-101a-3p
- mmu-miR-101b-3p
- mmu-miR-105
- mmu-miR-106a-5p
- mmu-miR-107-3p
- mmu-miR-10a-5p
- mmu-miR-10b-5p
- mmu-miR-1188-5p
- mmu-miR-1195
- mmu-miR-1199-5p
- mmu-miR-124-3p
- mmu-miR-129-5p
- mmu-miR-1306-5p
- mmu-miR-136-5p
- mmu-miR-138-5p
- mmu-miR-139-5p
- mmu-miR-140-5p
- mmu-miR-142a-5p
- mmu-miR-144-3p
- mmu-miR-146b-5p
- mmu-miR-149-5p
- mmu-miR-150-5p
- mmu-miR-17-3p
- mmu-miR-17-5p
- mmu-miR-188-3p
- mmu-miR-1896
- mmu-miR-1954
- mmu-miR-195a-5p
- mmu-miR-1971
- mmu-miR-1981-5p
- mmu-miR-199a-5p
- mmu-miR-19b-3p
- mmu-miR-200a-3p
- mmu-miR-204-5p
- mmu-miR-20b-5p
- mmu-miR-210-3p
- mmu-miR-217-5p
- mmu-miR-22-3p
- mmu-miR-24-3p
- mmu-miR-291a-3p
- mmu-miR-294-3p
- mmu-miR-295-3p
- mmu-miR-297a-5p
- mmu-miR-298-5p
- mmu-miR-29b-3p
- mmu-miR-301b-3p
- mmu-miR-302a-3p
- mmu-miR-302b-3p
- mmu-miR-302d-3p
- mmu-miR-3082-5p
- mmu-miR-3089-5p
- mmu-miR-3099-3p
- mmu-miR-30e-5p
- mmu-miR-31-5p
- mmu-miR-3102-5p
- mmu-miR-3108-5p
- mmu-miR-3110-5p
- mmu-miR-33-5p
- mmu-miR-340-5p
- mmu-miR-343
- mmu-miR-344d-3p
- mmu-miR-344e-3p
- mmu-miR-3473c
- mmu-miR-34a-5p
- mmu-miR-362-5p
- mmu-miR-363-5p
- mmu-miR-369-3p
- mmu-miR-374b-5p
- mmu-miR-410-3p
- mmu-miR-425-5p
- mmu-miR-466d-5p
- mmu-miR-466h-5p
- mmu-miR-466i-5p
- mmu-miR-466j
- mmu-miR-466k
- mmu-miR-466l-5p
- mmu-miR-466m-5p
- mmu-miR-466n-5p
- mmu-miR-490-3p
- mmu-miR-5101
- mmu-miR-5125
- mmu-miR-5127
- mmu-miR-5135
- mmu-miR-665-3p
- mmu-miR-666-3p
- mmu-miR-669f-3p
- mmu-miR-669m-5p
- mmu-miR-694
- mmu-miR-706
- mmu-miR-709
- mmu-miR-759
- mmu-miR-7b-5p
- mmu-miR-804
- mmu-miR-876-5p
- mmu-miR-9-5p
